# Carnitine shuttle

Organism: Homo sapiens
Source: Harmonizome dataset Reactome Pathways 2024
Set type: pathway
Association: protein-pathway associations from curated pathways
Measurement: association by literature curation

The transfer of acyl groups to and from acyl-CoA molecules to form O-acylcarnitine, which can exchange across the mitochondrial inner membrane with unacylated carnitine. (Gene Ontology, GO_0006853)

Genes (14):
THRSP, ACACB, MID1IP1, SLC25A20, CPT1B, RXRA, SLC22A5, CPT1A, ACACA, PRKAB2, PRKAA2, PRKAG2, CPT2, PPARD

Link: https://reactome.org/PathwayBrowser/#/R-HSA-200425
